Phenotype: resistance to chemicals: decreased (dieldrin) (part 2 of 2)
Species: Saccharomyces cerevisiae S288C
Database: Saccharomyces Genome Database phenotype annotations
Parent terms: is a resistance to chemicals: decreased

Genes whose perturbation gives this phenotype, continued:
- GET3: null, homozygous diploid, systematic mutation set PMID:23358190
- YNL170W: null, homozygous diploid, systematic mutation set PMID:23358190
- SIS2: null, homozygous diploid, systematic mutation set PMID:23358190
- SLM1: null, homozygous diploid, systematic mutation set PMID:23358190
- IRE1: null, homozygous diploid, systematic mutation set PMID:23358190
- GPB1: null, homozygous diploid, systematic mutation set PMID:23358190
- CRD1: null, homozygous diploid, systematic mutation set PMID:23358190
- BOP2: null, homozygous diploid, systematic mutation set PMID:23358190
- SOK2: null, homozygous diploid, systematic mutation set PMID:23358190
- INP53: null, homozygous diploid, systematic mutation set PMID:23358190
- PDX1: null, homozygous diploid, systematic mutation set PMID:23358190
- MAL31: null, homozygous diploid, systematic mutation set PMID:23358190
- MTF1: null, homozygous diploid, systematic mutation set PMID:23358190
- LEO1: null, homozygous diploid, systematic mutation set PMID:23358190
- YPR146C: null, homozygous diploid, systematic mutation set PMID:23358190
- DBF20: null, homozygous diploid, systematic mutation set PMID:23358190
- YAP3 (Yap3p): null, homozygous diploid, systematic mutation set PMID:23358190
- ATG32: null, homozygous diploid, systematic mutation set PMID:23358190
- TFB6: null, homozygous diploid, systematic mutation set PMID:23358190
- NAB6: null, homozygous diploid, systematic mutation set PMID:23358190
- MON1: null, homozygous diploid, systematic mutation set PMID:23358190
- PFK26: null, homozygous diploid, systematic mutation set PMID:23358190
- CRZ1: null, homozygous diploid, systematic mutation set PMID:23358190
- RPE1: null, homozygous diploid, systematic mutation set PMID:23358190
- URA2: null, homozygous diploid, systematic mutation set PMID:23358190
- SNX4: null, homozygous diploid, systematic mutation set PMID:23358190
- PHO13: null, homozygous diploid, systematic mutation set PMID:23358190
- VPS30 (beclin 1): null, homozygous diploid, systematic mutation set PMID:23358190
- SBE22: null, homozygous diploid, systematic mutation set PMID:23358190
- DBF2: null, homozygous diploid, systematic mutation set PMID:23358190
- YMR007W: null, homozygous diploid, systematic mutation set PMID:23358190
- PPT2: null, homozygous diploid, systematic mutation set PMID:23358190
- KTR7: null, homozygous diploid, systematic mutation set PMID:23358190
- YKL097C: null, homozygous diploid, systematic mutation set PMID:23358190
- UBP3: null, homozygous diploid, systematic mutation set PMID:23358190
- EMP46: null, homozygous diploid, systematic mutation set PMID:23358190
- TRM10: null, homozygous diploid, systematic mutation set PMID:23358190
- HBT1: null, homozygous diploid, systematic mutation set PMID:23358190
- IRC24: null, homozygous diploid, systematic mutation set PMID:23358190
- ATP17: null, homozygous diploid, systematic mutation set PMID:23358190
- IRS4: null, homozygous diploid, systematic mutation set PMID:23358190
- URE2: null, homozygous diploid, systematic mutation set PMID:23358190
- ATG8: null, homozygous diploid, systematic mutation set PMID:23358190
- TCB3: null, homozygous diploid, systematic mutation set PMID:23358190
- YDR467C: null, homozygous diploid, systematic mutation set PMID:23358190
- YKL091C: null, homozygous diploid, systematic mutation set PMID:23358190
- PSG1: null, homozygous diploid, systematic mutation set PMID:23358190
- YHK8: null, homozygous diploid, systematic mutation set PMID:23358190
- GAT4: null, homozygous diploid, systematic mutation set PMID:23358190
- LST4: null, homozygous diploid, systematic mutation set PMID:23358190
- FAT1: null, homozygous diploid, systematic mutation set PMID:23358190
- HMG2: null, homozygous diploid, systematic mutation set PMID:23358190
- YAL066W: null, homozygous diploid, systematic mutation set PMID:23358190
- MST27: null, homozygous diploid, systematic mutation set PMID:23358190
- YFL013W-A: null, homozygous diploid, systematic mutation set PMID:23358190
- MOH1: null, homozygous diploid, systematic mutation set PMID:23358190
- SAP1: null, homozygous diploid, systematic mutation set PMID:23358190
- COX20 (Cox20p): null, homozygous diploid, systematic mutation set PMID:23358190
- DAL81: null, homozygous diploid, systematic mutation set PMID:23358190
- ABZ2: null, homozygous diploid, systematic mutation set PMID:23358190
- NFU1: null, homozygous diploid, systematic mutation set PMID:23358190
- OCA6: null, homozygous diploid, systematic mutation set PMID:23358190
- FLC1: null, homozygous diploid, systematic mutation set PMID:23358190
- ATG18: null, homozygous diploid, systematic mutation set PMID:23358190
- CUE1: null, homozygous diploid, systematic mutation set PMID:23358190
- BRP1 (Brp1p): null, homozygous diploid, systematic mutation set PMID:23358190
- MSC7: null, homozygous diploid, systematic mutation set PMID:23358190
- MKK1: null, homozygous diploid, systematic mutation set PMID:23358190
- ARG1: null, homozygous diploid, systematic mutation set PMID:23358190
- ATG15: null, homozygous diploid, systematic mutation set PMID:23358190
- SIW14 (putative tyrosine protein phosphatase SIW14): null, homozygous diploid, systematic mutation set PMID:23358190
- IMP1: null, homozygous diploid, systematic mutation set PMID:23358190
- PPN2: null, homozygous diploid, systematic mutation set PMID:23358190
- YDR230W: null, homozygous diploid, systematic mutation set PMID:23358190
- LRO1 (phospholipid:diacylglycerol acyltransferase): null, homozygous diploid, systematic mutation set PMID:23358190
- YJL193W: null, homozygous diploid, systematic mutation set PMID:23358190
- UFD2 (ubiquitin-ubiquitin ligase UFD2): null, homozygous diploid, systematic mutation set PMID:23358190
- RBK1 (putative ribokinase): null, homozygous diploid, systematic mutation set PMID:23358190
- NPR1: null, homozygous diploid, systematic mutation set PMID:23358190
- NHX1: null, homozygous diploid, systematic mutation set PMID:23358190
- YEN1 (crossover junction endodeoxyribonuclease): null, homozygous diploid, systematic mutation set PMID:23358190
- LAM1: null, homozygous diploid, systematic mutation set PMID:23358190
- BNA5 (kynureninase): null, homozygous diploid, systematic mutation set PMID:23358190
- SYF2: null, homozygous diploid, systematic mutation set PMID:23358190
- SER2: null, homozygous diploid, systematic mutation set PMID:23358190
- YIM1: null, homozygous diploid, systematic mutation set PMID:23358190
- LAS21: null, homozygous diploid, systematic mutation set PMID:23358190
- RUP1: null, homozygous diploid, systematic mutation set PMID:23358190
- BUD9: null, homozygous diploid, systematic mutation set PMID:23358190
- PDR5 (ATP-binding cassette multidrug transporter PDR5): null, homozygous diploid, systematic mutation set PMID:23358190
- PTR2: null, homozygous diploid, systematic mutation set PMID:23358190
- YBL100C: null, homozygous diploid, systematic mutation set PMID:23358190
- RAX1: null, homozygous diploid, systematic mutation set PMID:23358190
- CAF4: null, homozygous diploid, systematic mutation set PMID:23358190
- MGM101: null, homozygous diploid, systematic mutation set PMID:23358190
- SPF1: null, homozygous diploid, systematic mutation set PMID:23358190
- TCB1: null, homozygous diploid, systematic mutation set PMID:23358190
- RPS8A: null, homozygous diploid, systematic mutation set PMID:23358190
- ATG41: null, homozygous diploid, systematic mutation set PMID:23358190
- ECM32: null, homozygous diploid, systematic mutation set PMID:23358190
- ASG1: null, homozygous diploid, systematic mutation set PMID:23358190
- COG7 (Golgi transport complex subunit COG7): null, homozygous diploid, systematic mutation set PMID:23358190
- YCL046W: null, homozygous diploid, systematic mutation set PMID:23358190
- NSG1: null, homozygous diploid, systematic mutation set PMID:23358190
- YLR374C: null, homozygous diploid, systematic mutation set PMID:23358190
- TKL1: null, homozygous diploid, systematic mutation set PMID:23358190
- PET309: null, homozygous diploid, systematic mutation set PMID:23358190
- OCA5 (Oca5p): null, homozygous diploid, systematic mutation set PMID:23358190
- YGL042C: null, homozygous diploid, systematic mutation set PMID:23358190
- TAN1: null, homozygous diploid, systematic mutation set PMID:23358190
- ATP12: null, homozygous diploid, systematic mutation set PMID:23358190
- ATG31: null, homozygous diploid, systematic mutation set PMID:23358190
- VID30: null, homozygous diploid, systematic mutation set PMID:23358190
- OCA1: null, homozygous diploid, systematic mutation set PMID:23358190
- PET117: null, homozygous diploid, systematic mutation set PMID:23358190
- VAM7: null, homozygous diploid, systematic mutation set PMID:23358190
- ERT1: null, homozygous diploid, systematic mutation set PMID:23358190
- RNQ1: null, homozygous diploid, systematic mutation set PMID:23358190
- MIY2: null, homozygous diploid, systematic mutation set PMID:23358190
- LCB4: null, homozygous diploid, systematic mutation set PMID:23358190
- ATG2: null, homozygous diploid, systematic mutation set PMID:23358190
- SYS1: null, homozygous diploid, systematic mutation set PMID:23358190
- URA5: null, homozygous diploid, systematic mutation set PMID:23358190
- HXK2: null, homozygous diploid, systematic mutation set PMID:23358190
- VPS4: null, homozygous diploid, systematic mutation set PMID:23358190
- GCN2: null, homozygous diploid, systematic mutation set PMID:23358190
- PDC1: null, homozygous diploid, systematic mutation set PMID:23358190
- BST1: null, homozygous diploid, systematic mutation set PMID:23358190
- CSG2 (mannosylinositol phosphorylceramide synthase regulatory subunit): null, homozygous diploid, systematic mutation set PMID:23358190
- JHD1: null, homozygous diploid, systematic mutation set PMID:23358190
- HOS2: null, homozygous diploid, systematic mutation set PMID:23358190
- STP2: null, homozygous diploid, systematic mutation set PMID:23358190
- IRA2 (Ras GTPase activating protein IRA2): null, homozygous diploid, systematic mutation set PMID:23358190
- CKA1: null, homozygous diploid, systematic mutation set PMID:23358190
- SCT1: null, homozygous diploid, systematic mutation set PMID:23358190
- ATG10: null, homozygous diploid, systematic mutation set PMID:23358190
- GET1 (GET complex subunit GET1): null, homozygous diploid, systematic mutation set PMID:23358190
- OPI3: null, homozygous diploid, systematic mutation set PMID:23358190
- YMR099C: null, homozygous diploid, systematic mutation set PMID:23358190
- PET494: null, homozygous diploid, systematic mutation set PMID:23358190
- HFA1: null, homozygous diploid, systematic mutation set PMID:23358190
- URA4: null, homozygous diploid, systematic mutation set PMID:23358190
- EMC2: null, homozygous diploid, systematic mutation set PMID:23358190
- RPN4: null, homozygous diploid, systematic mutation set PMID:23358190
- GPT2: null, homozygous diploid, systematic mutation set PMID:23358190
- CBP1: null, homozygous diploid, systematic mutation set PMID:23358190
- RVS161: null, homozygous diploid, systematic mutation set PMID:23358190
- LSM1: null, homozygous diploid, systematic mutation set PMID:23358190
- OYE2: null, homozygous diploid, systematic mutation set PMID:23358190
- YGP1: null, homozygous diploid, systematic mutation set PMID:23358190
- YDR290W: null, homozygous diploid, systematic mutation set PMID:23358190
- RPI1: null, homozygous diploid, systematic mutation set PMID:23358190
- ECM30: null, homozygous diploid, systematic mutation set PMID:23358190
- ATG12: null, homozygous diploid, systematic mutation set PMID:23358190
- ERF2: null, homozygous diploid, systematic mutation set PMID:23358190
- SAP30: null, homozygous diploid, systematic mutation set PMID:23358190
- YLR297W: null, homozygous diploid, systematic mutation set PMID:23358190
- SPS2: null, homozygous diploid, systematic mutation set PMID:23358190
- VPS41: null, homozygous diploid, systematic mutation set PMID:23358190
- VAN1: null, homozygous diploid, systematic mutation set PMID:23358190
- YOL050C: null, homozygous diploid, systematic mutation set PMID:23358190
- CNB1: null, homozygous diploid, systematic mutation set PMID:23358190
- SIP1: null, homozygous diploid, systematic mutation set PMID:23358190
- CCZ1: null, homozygous diploid, systematic mutation set PMID:23358190
- ARP1: null, homozygous diploid, systematic mutation set PMID:23358190
- PNS1: null, homozygous diploid, systematic mutation set PMID:23358190
- NUP100: null, homozygous diploid, systematic mutation set PMID:23358190
- YOL024W (uncharacterized protein): null, homozygous diploid, systematic mutation set PMID:23358190
- SAN1: null, homozygous diploid, systematic mutation set PMID:23358190
- YDR338C: null, homozygous diploid, systematic mutation set PMID:23358190
- AHP1: null, homozygous diploid, systematic mutation set PMID:23358190
- YCL001W-A: null, homozygous diploid, systematic mutation set PMID:23358190
- OCA2: null, homozygous diploid, systematic mutation set PMID:23358190
- YDL172C: null, homozygous diploid, systematic mutation set PMID:23358190
- RPL34B: null, homozygous diploid, systematic mutation set PMID:23358190
- PDB1: null, homozygous diploid, systematic mutation set PMID:23358190
- ISA2: null, homozygous diploid, systematic mutation set PMID:23358190
- YIL032C: null, homozygous diploid, systematic mutation set PMID:23358190
- YCR022C: null, homozygous diploid, systematic mutation set PMID:23358190
- VPS501: null, homozygous diploid, systematic mutation set PMID:23358190
- FLC2: null, homozygous diploid, systematic mutation set PMID:23358190
- YLR169W: null, homozygous diploid, systematic mutation set PMID:23358190
- GFD2: null, homozygous diploid, systematic mutation set PMID:23358190
- SCJ1 (Scj1p): null, homozygous diploid, systematic mutation set PMID:23358190
- HEH2: null, homozygous diploid, systematic mutation set PMID:23358190
- APM1: null, homozygous diploid, systematic mutation set PMID:23358190
- PKH3: null, homozygous diploid, systematic mutation set PMID:23358190
- ICE2: null, homozygous diploid, systematic mutation set PMID:23358190
- YGR022C: null, homozygous diploid, systematic mutation set PMID:23358190
- YPS3: null, homozygous diploid, systematic mutation set PMID:23358190
- KSP1: null, homozygous diploid, systematic mutation set PMID:23358190
- QCR9: null, homozygous diploid, systematic mutation set PMID:23358190
- LST7: null, homozygous diploid, systematic mutation set PMID:23358190
- NYV1: null, homozygous diploid, systematic mutation set PMID:23358190
- COG6: null, homozygous diploid, systematic mutation set PMID:23358190
- RNY1: null, homozygous diploid, systematic mutation set PMID:23358190
- DUF1: null, homozygous diploid, systematic mutation set PMID:23358190
- CFF1: null, homozygous diploid, systematic mutation set PMID:23358190
- YER066C-A: null, homozygous diploid, systematic mutation set PMID:23358190
- NHP10: null, homozygous diploid, systematic mutation set PMID:23358190
- ATG9: null, homozygous diploid, systematic mutation set PMID:23358190
- QCR7: null, homozygous diploid, systematic mutation set PMID:23358190
- TPO2 (spermine transporter): null, homozygous diploid, systematic mutation set PMID:23358190
- SFM1: null, homozygous diploid, systematic mutation set PMID:23358190
- AST2: null, homozygous diploid, systematic mutation set PMID:23358190
- PPN1: null, homozygous diploid, systematic mutation set PMID:23358190
- YFL019C: null, homozygous diploid, systematic mutation set PMID:23358190
- YDR215C: null, homozygous diploid, systematic mutation set PMID:23358190
- SIN4: null, homozygous diploid, systematic mutation set PMID:23358190
- ATG16: null, homozygous diploid, systematic mutation set PMID:23358190
- GDT1 (putative ribosome biosynthesis protein GDT1): null, homozygous diploid, systematic mutation set PMID:23358190
- CRS5: null, homozygous diploid, systematic mutation set PMID:23358190
- MFB1: null, homozygous diploid, systematic mutation set PMID:23358190
